Organism: Homo sapiens
Source: Enrichr library PFOCR Pathways 2023
Set type: genes read from a pathway figure of a published paper
Resource: https://pfocr.wikipathways.org/

Genes (9):
CDKN2A HGF MDM2 BRAF MTOR RET PTEN GRM1 CDK2

Set: PMC5445933 F3
Study: PMC5445933
